# DLX6 (distal-less homeobox 6)

Organism: Homo sapiens
Source: ChEA3 tissue library, lung
Content: genes co-expressed with the factor in samples of this tissue

Co-expressed genes (300):
RPS2P45, SKIDA1, CDKL1, SIX3, LYPD4, CTD-2062F14.2, HTATSF1P1, SYCP3, PAK5, AC074141.3, SLC25A48, KB-1980E6.2, PEAK3, IBA57, DNAJB5P1, EMX2, ZNF414, CELF5, SLC4A1, SFI1, OR8B5P, FAM76A, ALG14, USP27X, RP5-928E24.4,
ZNF66, RP1-296G17.3, RP11-628J14.1, NIFKP4, AMER3, SYT12, HS3ST3B1, RND2, RPS3AP46, LRRC4C, DSTNP1, AFMID, MDGA2, RIPPLY3, NOVA1, UBTFL11, BROX, AC008686.1, RP11-324H7.1, SLITRK2, CRB1, STAR, RP1-34L19.1, ZNF285, GPLD1,
FAM110D, PPIL6, GCM1, FOXB1, AC083899.1, FANCD2, IFNL3P1, RP11-123C21.2, CCNDBP1, RP11-638L3.4, ASGR1, GAN, MSI1, ARK2C, GAD2, ADAMTS18, SCRG1, MSX1, BCL10, AC002429.5, CSF2RA, ZNF688, GPR83, DPP6, ZNF492,
RP11-503N18.5, RP11-350G24.2, RAD52, MTHFD2P1, RHD, SLC26A4, TBR1, CELF4, AICDA, CRIPT, GRIA4, LGI1, ZNF284, PXYLP1, TCEANC, ABC7-42418200C9.1, TRMT9B, KXD1, PCBD2, CICP27, RP11-350E12.5, POM121L9P, CACNA1A, AC091493.1, ADPRHL1,
ADRB1, RP11-329N22.2, RBBP8P1, ATP8A2, BPNT1, TTC39C, RPLP0P2, FOXI2, KLLN, CFAP251, KLF15, ANKRD34A, OPRK1, LMOD2, HINT3, ZNF320, FOXP2, TMPRSS11B, GPR35, PPARA, FKBP9P1, DLX3, PCDHGB6, UBE3D, ANKS4B,
MOBP, AC004386.4, GDF7, AC092638.2, SCLY, NEK8, SLC30A7, PPIAL4G, MYH7B, UCN3, FIS1, C2orf68, RRN3P3, AC004019.10, ERLIN2, CTC-479C5.12, FGF12, MS4A10, ZNF286B, FOXD2, MAS1, SALL4, SPMIP5, RASA4B, NTNG2,
PCDHB1, DCAKD, IL1RAPL1, PLAG1, MIR9-1HG, SRGAP2B, USF1, RP11-484L7.1, RSRC1, OR7E148P, RP11-451G4.2, FUT2, SUZ12P1, CACNA1E, EEF1A1P31, DAW1, SERAC1, RP11-159K7.1, ZNF280B, AFF2, GPR37L1, SCUBE1, CPEB1, PPM1N, RP11-820K3.2,
MAFA, NOVA2, CAMK2B, TRIM72, EFR3B, SENP2, PROSER3, TEDDM1, SLC15A1, ZNF969P, METTL16, SLC60A2P1, NOG, GDF11, RNF150, CCKBR, PAX2, ZNF268, TLCD2, CTD-2299E8.1, LILRA5, NKX3-1, GABBR2, ZNF483, RP3-455H14.1,
AC013470.8, RP11-703I16.3, FBXL17, PCNX2, MEIOC, JAKMIP2, PSD4, MAPKBP1, DCLRE1C, SLC29A4, TMEM41A, SLC13A1, LMO3, OR8B7P, ZNF578, DPF3, IL5RA, CCNC, HAUS2, KCTD16, ELAVL3, PRKN, RBMY2AP, PDZD7, ADCYAP1R1,
KRTAP5-4, BAG4, RSKR, GDPGP1, FAM124A, SULT1A1, ZYG11A, CSPG5, PGBD4P6, MOGAT3, PIGX, C1orf174, NPAS3, ARIH1, HMGN1P14, MARVELD3, ADNP, GXYLT2, PMEL, KLHL30, SLC17A8, LRRC37A, EBF1, MYO3B, FAM110B,
ZSWIM1, MTCO3P46, NR6A1, CRX, PLD5, ARID3A, LLNLF-187D8.1, RP11-252A24.2, AC006328.1, AC012005.2, EXOSC6, KCNJ3, CCDC170, HNRNPA1P40, PCSK6, PAX6, KIF3B, IPO5P1, NPFFR1, RP11-334E6.2, RP11-148O7.2, SLC2A4, RNASEH1, PROCA1, TSPY14P,
PPIAP19, TUBGCP4, RBFOX3, B3GAT2, FAM180B, AP3B2, RP11-333E13.4, LRRC19, KLHL34, GPATCH2, CDH4, CNR2, RP11-266I3.7, SNAPC3, RP11-500K19.2, RP11-15G8.1, DPF1, SLC35F1, SLITRK1, RP11-90P16.2, ZNF333, TIMM50, HS3ST4, MTCYBP9, USP9YP30
